Organism: Homo sapiens
Source: Alliance of Genome Resources disease annotations
Evidence codes: IAGP association of genotype and phenotype; IEA electronic annotation

Associated genes (1):
- GCK (glucokinase): implicated via orthology, IEA based on Gck (Mmu) | implicated, IAGP

Disease: familial hyperinsulinemic hypoglycemia 3
A hyperinsulinemic hypoglycemia characterized by autosomal dominant inheritance of a reduced threshold for insulin release and hypoglycemia induced by fasting or protein rich meals that has material basis in activating mutations in the GCK gene on chromosome 7p13.
Identifier: DOID:0070216
Synonyms: HHF3; hyperinsulinemic hypoglycemia due to glucokinase deficiency; hyperinsulinism due to glucokinase deficiency
Parent terms: is a autosomal dominant disease; is a hyperinsulinemic hypoglycemia
